U251 Cytosol C5 30609389
Homo sapiens, Enrichr library SubCell BarCode

Set type: proteins located in a subcellular compartment
Resource: http://www.subcellbarcode.org/

Genes (72):
UBE2A NACA NAE1 COPRS ANP32A NUCKS1 KIAA1143 OGFOD1 FKBP3 UPP1 CUTC BTF3L4 ATE1 GSTZ1 PAWR HDGF GANC RAD23B TKT CRIPT PFDN2 SUB1 ANP32B HSPA4 PSMG4
C5orf22 TXNL1 FHL3 RO60 GON7 TEX30 PFDN5 HMGB3 ELOC HSPA14 EVL KCNAB1 ADAT2 DFFA CASP1 BAG3 SCLY PFDN6 DXO EIF1B SKIC8 DNAJC2 FLNA FBXO22 HSPA4L
GRHPR PFDN4 NIF3L1 TPRKB RAD1 SIAH1 TPM4 RCC2 PDAP1 MAT2A ZFAND6 UBXN2A IMPDH2 EIF5 TALDO1 UBL7 HSPH1 SAAL1 NANS TKTL2 PTMA FBXO3
